Transcription factor: ZBTB2 (zinc finger and BTB domain containing 2)
Species: Homo sapiens
Database: ChEA3 tissue library, all tissues
Content: genes co-expressed with the factor in samples of this tissue

Co-expressed genes (300):
IFNL4, CENPO, CDCA5, BTLA, TAS2R3, TIMM17A, RPL23AP36, RP11-493L12.6, ZPBP, TRBJ1-1, RP11-876N24.1, RP11-763B22.7, RP11-1J11.1, ZSCAN32, NDUFB1P2, PPRC1, SEC24A, ILF2, AC006449.1, AC006449.2, DHFRP1, TRBV27, TDRP, ZNF202, NOP2,
CLPX, ACAD8, HJURP, P2RY10, GNA13, PPM1D, ERC2, PCNA, ANKRD31, SIN3A, NAA50, DDX21, MYLIP, XYLT1, USP1, TAF4B, NUP153, RP11-259P15.4, XRN2, ABRAXAS2, LTV1, LPIN2, MSN, EIF5, HEATR1,
HNRNPF, HASPIN, MKI67, SNRPA1, PIK3IP1, RPS10P18, NPM1, GTPBP4, HNRNPC, GPR151, RP11-39E3.5, RFWD3, ATP11C, UBE2FP3, NLE1, CCT3, AHCTF1, UNC5D, RP11-551L14.8, NOL8, PPIAP30, CCDC86, SF3B4, RP11-193F5.4, ZZZ3,
CCT8, SLC7A6, CNOT11, TRBV6-6, STK17A, L1TD1, UBE2D3, LYAR, YRDC, NRAS, UBTF, GTF3C4, DHX37, PABPC1, ABCE1, SRSF2, RNF138, POC1B-GALNT4, PCBP1, GRPEL1, BANK1, PHF13, LSM12P1, TOPBP1, PRPF38AP1,
OR2A1, SMPD4, USP10, SLC16A1, PPP4R3A, TFAM, TRIR, CDK12, PHB1P9, TPX2, RHOQP1, MYBL2, SMG8, MASTL, SLC24A1, ADNP2, NKX1-2, NOLC1, CDKN2AIP, RNF4, ATP6V1G1P3, HSPA8, ZNF281, ZNF592, GRWD1,
STK24, MAGOHB, KPNB1, SYNCRIP, XPO1, OSGIN2, GARS1, EIF2AK3, ELF4, CSDE1, WDR43, ZNF597, KCTD5, ARL4D, CDC25A, PSME3, SLC38A1, KLK14, BOD1, XRCC6, GMNN, CSE1L, DHX9, MCMBP, CDC6,
MEX3C, TPM3, VN1R83P, TIFA, RAN, RP11-22B23.1, SRSF3, DDX20, MAD2L1, MCM3, RHOXF1, SUN1, NSUN2, PTBP1, UBE2T, CASD1, DNMT1, EEF1GP8, RBM3, NAA16, NUP50, PMAIP1, POM121, RP11-478C6.2, RFC3,
RRAS2, PSMC1, TENT4A, GEMIN5, SZRD1, RBBP7, PRCC, PSMA5, ZNF367, MTND5P14, GNPNAT1, SF3A1, CCNB1, RRS1, EIF3B, WDR5, RPA1, RRM2, WIPF1, TATDN2, QRICH1, ST6GALNAC4, ATRIP, SLBP, BLM,
PPAN, ETF1, PCDH11X, SRSF1, POLE3, RGS17P1, NBPF8, B3GNT2, MYPOP, NUP205, LRPPRC, GAPT, POLR3G, RNF114, AKR1C7P, PIK3CD, IGLC5, WWP1, PABPC4, NOP14, E2F3, SLC4A1APP1, DLGAP5, TMEM131L, NUP54,
NANOGP8, ZNF304, TRIM50, SUSD3, URB2, TXNDC9, CCNA2, ZBTB24, LRRC59, TRAV41, NOL11, HSPD1, ARHGAP11A, MSL2, PLAGL2, DESI2, SPDL1, HSPH1, SLTM, KDM1A, YME1L1, RP11-15K19.2, RUMY4, ZNF689, TTC3P1,
SHCBP1, RCC2, KYAT3, DIAPH1, TAF4, UBP1, BRD2, MTHFD2, VASP, DPPA3, ADO, AZIN1, ABRACL, KLF16, SEC63P2, RCC1, NPIPA5, CDK7, FBXO31, NOP58, HMGN4, STIL, CTC-459F4.6, USP7, CD28,
TRIP13, EIF3D, FEN1, CTD-3138B18.4, PINX1, CCT4, PHF19, EFCAB14, NCAPG, PA2G4, VCPIP1, AFG3L2, SDE2, USP16, PHF5A, PRPF40A, SERTAD2, DHX15, UTP25, TERF1, CCDC6, TACC3, HMMR, GSPT1, ZNF217
